Organism: Sus scrofa
Source: Gene Ontology annotations
Aspect: biological process
Evidence codes: IBA biological aspect of ancestor; IEA electronic annotation; ISS sequence or structural similarity

Genes annotated directly (7):
- ARPP19 (cAMP regulated phosphoprotein 19): involved in, ISS
- BIRC5 (baculoviral IAP repeat containing 5): involved in, ISS
- BRSK2 (BR serine/threonine kinase 2): involved in, IBA; IEA
- CDC25A: involved in, IBA; IEA
- CDC25C: involved in, IEA; IBA
- ENSA (endosulfine alpha): involved in, ISS
- MASTL (microtubule associated serine/threonine kinase like): involved in, ISS; IEA

Genes annotated directly: involved in, IEA (11):
LATS1, FBXL15, CHEK2, CDK1, FBXL7, UBE2A, TAF2, USP22, FOXM1, PLK1, NES

Genes annotated directly: involved in, IBA (5):
- CDK4 (cyclin dependent kinase 4)
- CDK10 (cyclin dependent kinase 10)
- CDK3 (cyclin dependent kinase 3)
- CDK6 (cyclin dependent kinase 6)
- CDK2 (cyclin dependent kinase 2)

GO term: G2/M transition of mitotic cell cycle
The mitotic cell cycle transition by which a cell in G2 commits to M phase. The process begins when the kinase activity of M cyclin/CDK complex reaches a threshold high enough for the cell cycle to proceed. This is accomplished by activating a positive feedback loop that results in the accumulation of unphosphorylated and active M cyclin/CDK complex.
Identifier: GO:0000086
Synonyms: mitotic G2/M transition
Parent terms: is a mitotic cell cycle phase transition; is a cell cycle G2/M phase transition
